# Arthritis, Collagen-Induced

Organism: Homo sapiens
Source: DisGeNET, all sources
Class: Experimental Model of Disease

Score 0.3 or more (40):
- AHR (aryl hydrocarbon receptor)
- ALB (albumin)
- CALCA (calcitonin related polypeptide alpha)
- CAT (catalase)
- CD69 (CD69 molecule)
- COL2A1 (collagen type II alpha 1 chain)
- CP (ceruloplasmin)
- CRP (C-reactive protein)
- DNMT1 (DNA methyltransferase 1)
- EGFR (epidermal growth factor receptor)
- ACSL1 (acyl-CoA synthetase long chain family member 1)
- ACSL4 (acyl-CoA synthetase long chain family member 4)
- GSK3B (glycogen synthase kinase 3 beta)
- IFNG (interferon gamma)
- IL1B (interleukin 1 beta)
- IL4 (interleukin 4)
- IL6 (interleukin 6)
- IL10 (interleukin 10)
- IL13 (interleukin 13)
- IL17A (interleukin 17A)
- LEP (leptin)
- MMP3 (matrix metallopeptidase 3)
- MPO (myeloperoxidase)
- TNFRSF11B (TNF receptor superfamily member 11b)
- ABCB1 (ATP binding cassette subfamily B member 1)
- PTGER4 (prostaglandin E receptor 4)
- RAG2 (recombination activating 2)
- SAA1 (serum amyloid A1)
- SFRP4 (secreted frizzled related protein 4)
- STAT1 (signal transducer and activator of transcription 1)
- STAT3 (signal transducer and activator of transcription 3)
- TAC1 (tachykinin precursor 1)
- TNF (tumor necrosis factor)
- VEGFA (vascular endothelial growth factor A)
- IL33R (interleukin 33 receptor)
- ADIPOQ (adiponectin, C1Q and collagen domain containing)
- ACSL5 (acyl-CoA synthetase long chain family member 5)
- TXNDC5 (thioredoxin domain containing 5)
- IL33 (interleukin 33)
- MIR152 (microRNA 152)

Score 0.1 to 0.3 (3):
DNASE2, FCGR1A, MIR26A1

UMLS: C0971858
